# Human papillomavirus 5 transforming protein (gene: E6)

Organism: Homo sapiens
Source: Enrichr library Virus-Host PPI P-HIPSTer 2020
Set type: human proteins that interact, or are predicted to interact, with a virus or viral protein
Resource: http://phipster.org/

Genes (9):
STAT1, ELAVL1, APP, BAG3, FN1, SRC, VCAM1, STAT3, GRB2
